# HDAC10

Organism: Homo sapiens
Source: Harmonizome dataset Pathway Commons Protein-Protein Interactions
Set type: interacting protein
Association: protein-protein associations from low-throughput or high-throughput protein-protein interaction data
Measurement: association by data aggregation

histone deacetylase 10. The protein encoded by this gene belongs to the histone deacetylase family, members of which deacetylate lysine residues on the N-terminal part of the core histones. Histone deacetylation modulates chromatin structure, and plays an important role in transcriptional regulation, cell cycle progression, and developmental events. Alternatively spliced transcript variants encoding different isoforms have been found for this gene. [provided by RefSeq, Aug 2011] (NCBI Entrez Gene Database, 83933)

Genes (56):
- H2BC13 (H2B clustered histone 13)
- TRIM28 (tripartite motif containing 28)
- RANBP2 (RAN binding protein 2)
- PDIA3 (protein disulfide isomerase family A member 3)
- H2AC13 (H2A clustered histone 13)
- MDC1 (mediator of DNA damage checkpoint 1)
- H2AC19 (H2A clustered histone 19)
- H2AC1 (H2A clustered histone 1)
- H2AC6 (H2A clustered histone 6)
- NUP214 (nucleoporin 214)
- H4C6 (H4 clustered histone 6)
- NCOR2 (nuclear receptor corepressor 2)
- RAC2 (Rac family small GTPase 2)
- H2BC3 (H2B clustered histone 3)
- RANGAP1 (Ran GTPase activating protein 1)
- H2AC4 (H2A clustered histone 4)
- H2BC15 (H2B clustered histone 15)
- FDFT1 (farnesyl-diphosphate farnesyltransferase 1)
- P4HA1 (prolyl 4-hydroxylase subunit alpha 1)
- H2AC12 (H2A clustered histone 12)
- H2BC5 (H2B clustered histone 5)
- ATF3 (activating transcription factor 3)
- ZBTB7B (zinc finger and BTB domain containing 7B)
- JDP2 (Jun dimerization protein 2)
- PAPOLA (poly(A) polymerase alpha)
- H2AC21 (H2A clustered histone 21)
- H2BC14 (H2B clustered histone 14)
- H2BC17 (H2B clustered histone 17)
- HSPA8 (heat shock protein family A (Hsp70) member 8)
- H2BC1 (H2B clustered histone 1)
- H2AC25 (H2A clustered histone 25)
- NUP62 (nucleoporin 62)
- H2AC20 (H2A clustered histone 20)
- H2BC18 (H2B clustered histone 18)
- HDAC3 (histone deacetylase 3)
- UBE2I (ubiquitin conjugating enzyme E2 I)
- DNAJA1 (DnaJ heat shock protein family (Hsp40) member A1)
- NUP210 (nucleoporin 210)
- H2AC7 (H2A clustered histone 7)
- UBC (ubiquitin C)
- HDAC2 (histone deacetylase 2)
- H2BC26 (H2B clustered histone 26)
- H2AC14 (H2A clustered histone 14)
- PAX3 (paired box 3)
- H3C2 (H3 clustered histone 2)
- COPB1 (coat protein complex I subunit beta 1)
- H2BC21 (H2B clustered histone 21)
- H2BC9 (H2B clustered histone 9)
- H2BC11 (H2B clustered histone 11)
- PPP1CC (protein phosphatase 1 catalytic subunit gamma)
- TXNDC5 (thioredoxin domain containing 5)
- NUP153 (nucleoporin 153)
- NUDT21 (nudix hydrolase 21)
- H2BC7 (H2B clustered histone 7)
- H3C15 (H3 clustered histone 15)
- H2BC12 (H2B clustered histone 12)

Link: http://www.ncbi.nlm.nih.gov/gene/83933
